Organism: Homo sapiens
Source: Harmonizome dataset HMDB Metabolites of Enzymes
Set type: metabolite
Association: protein-metabolite associations by manual literature curation
Measurement: association by literature curation

Genes (34):
CPT2, APOE, APOA5, SLC27A1, APOA4, LIPF, LIPE, PNPLA4, APOA1, CEL, PNLIP, LPL, CES1, P4HB, PNLIPRP1, MOGAT1, APOC3, MOGAT3, LIPA, DGAT2, LIPC, MTTP, DGAT1, CPT1B, PLB1,
MGLL, MOGAT2, CPT1A, APOB, CETP, PNLIPRP2, LIPG, CD36, PNPLA3

Set: TG(18:1(11Z)/22:5(7Z,10Z,13Z,16Z,19Z)/24:1(15Z))
Link: http://www.hmdb.ca/metabolites/HMDB49644
